Organism: Homo sapiens
Source: miEAA, miRWalk GO mature

microRNAs (24):
- hsa-miR-106b-5p
- hsa-miR-1226-3p
- hsa-miR-1229-3p
- hsa-miR-124-3p
- hsa-miR-132-3p
- hsa-miR-146a-5p
- hsa-miR-146b-5p
- hsa-miR-149-5p
- hsa-miR-155-5p
- hsa-miR-17-5p
- hsa-miR-192-5p
- hsa-miR-193b-3p
- hsa-miR-215-5p
- hsa-miR-222-3p
- hsa-miR-296-5p
- hsa-miR-320a-3p
- hsa-miR-328-3p
- hsa-miR-330-5p
- hsa-miR-423-3p
- hsa-miR-615-3p
- hsa-miR-744-5p
- hsa-miR-92a-3p
- hsa-miR-93-3p
- hsa-miR-98-5p

microRNA set: GO0004704 nf kappab inducing kinase activity
